# Increased Startle Reflex MP:0001488

Organism: Mus musculus
Source: Enrichr library MGI Mammalian Phenotype Level 4 2024
Set type: genes associated with a phenotype
Resource: http://www.informatics.jax.org/

Genes (261):
Pkn2, Fbxo41, Notch1, Rab5b, Ccdc117, Hgsnat, Nol8, Fam161a, Enpep, Cldn11, Col11a2, H2az1, Src, Casp2, Ptpra, Stx1a, Cdc37, Ccnt1, Paqr6, Gins4, Myc, Gsto1, Rnaseh2a, Dagla, Gabra1,
Herpud2, Clptm1, Spin1, Jmjd6, Dnajb11, Atp1b1, Acbd3, Ostf1, F2rl1, Lama1, Zfp69, Tnks2, Grin2d, Epb41l1, Phlpp2, Rab3il1, Pcm1, Stambp, Rell1, Nsd3, Syngap1, Grin1, Sufu, Moxd1, Thra,
Dusp7, Zbtb5, Fkbp1b, Slc4a8, Ap4e1, Slc29a3, Iqgap2, Cpe, Sema3f, Grhl2, Fign, Cd84, Tmem72, Rab5a, Zfp629, Esrra, Gcgr, Ube2h, Ficd, Bltp1, Oplah, Dis3, Cd22, Dach1, Comt,
Zscan10, Timp4, Ube2a, Spryd3, Pum2, Ube2o, Cdkn2aip, Mob2, Il1a, Epm2a, Hmbs, Mtmr3, Prpf40a, Prex2, Tmub2, Spta1, Kcna1, Golga5, Nxph3, Sarnp, Ptger1, Mapk6, Dhx30, Lrrc41, Rnf166,
Churc1, Atf7, Abhd15, Ucn, Zmym2, Vdac1, Auts2, Pspc1, Myt1l, Cyb5d2, Ryr2, Hif1an, Drc11, Lrfn2, Prep, Becn1, Msh5, Shank3, Rilpl1, Syncrip, Sgsh, Pgpep1, Prkg1, Cct3, Ajap1,
Naaladl2, Wbp1l, Iffo2, Tcf4, Slc4a10, Cntnap4, Farp1, Kcnj10, Atp6v0d1, Gng7, Slc25a10, Exoc3l, Esd, Afap1l2, Dgkk, Cant1, Nolc1, Ppargc1a, Sipa1l1, Rbm6, Bfsp1, Dnaaf2, Nfatc3, Glra1, Slc8a3,
Senp7, Sgip1, Gabra3, Gng12, Pla2g5, Cartpt, Adra2c, Zic2, Zfp422, Grin2b, Uchl1, Laptm4b, Rnf41, Ifit3, Cndp2, Ss18, Fmr1, Dnaja1, Kpna4, Igf2bp3, Fgf9, Atp1a2, Rgs18, Arrb1, Cttnbp2nl,
Slc6a1, Rps26, H3-3A, Abca2, B3galt2, Sacs, Slc9d1, Nhs, Glrb, Npas3, Stim2, Psen1, Mybbp1a, Clk2, Plekha5, Snap23, Rnf187, Eftud2, Chrm4, Ppy, Pkig, Mboat1, Bex1, Ehmt1, Ubr7,
Ssbp2, Colec12, Brms1, Phldb2, Grik5, Llgl2, Slc17a7, Cplx2, Miga1, Dbnl, Cdh2, Grin2a, Jakmip2, Mpped2, Ang, SLC2A14, Tap1, Disc1, B4galnt2, Susd6, Prodh, Rabl2, Mid1, Gmeb2, Apoe,
Boc, Zfp462, Slc6a4, Ubn1, Dym, Abcc5, Slc5a5, Drd1, Pmel, Otoa, Zfp91, Trp53, Cyp7a1, Npc1, Kif1b, Tdrkh, Srr, Ttbk1, Ube2m, C17ORF49, Gnptg, Ctnna2, E2f3, Rln3, Septin5,
Id3, Zbtb24, Bicral, Arsj, Rab10, Ncoa7, Cdk13, Lmtk3, Plscr1, Akr7a5, Nlk
